# 3-demethylubiquinone 3-O-methyltransferase activity

Organism: Schizosaccharomyces pombe
Source: Gene Ontology annotations
Aspect: molecular function
Evidence codes: IEA electronic annotation

Catalysis of the reaction: a 3-demethylubiquinone + S-adenosyl-L-methionine = a ubiquinone + S-adenosyl-L-homocysteine.

Genes annotated directly (1):
- coq3 (hexaprenyldihydroxybenzoate methyltransferase Coq3): enables, IEA

Identifier: GO:0120537
Parent terms: is a O-methyltransferase activity; is a S-adenosylmethionine-dependent methyltransferase activity
